WWP1 (WW domain containing E3 ubiquitin protein ligase 1)
Homo sapiens, TFLink, small- and large-scale evidence

Targets (3):
- ERBB4 (erb-b2 receptor tyrosine kinase 4)
- SPART (spartin)
- TGFBR1 (transforming growth factor beta receptor 1)
